Relations of Homo sapiens SART1 in curated interaction databases, through Pathway Commons

SART1 interacts with ACACA (BioGRID) [PMID 35831314]; ACTC1 (BioGRID) [PMID 30890647]; AMER1 (IntAct) [PMID 17510365]; ANLN (BioGRID) [PMID 31586073]; APP (BioGRID) [PMID 21244100, 21832049]; AR (BioGRID) [PMID 33640491]; ARL4D (BioGRID) [PMID 35844135]; ARL6 (IntAct/BioGRID) [PMID 27173435]; ATF1 (BioGRID) [PMID 35271311]; ATXN2L (BioGRID) [PMID 24981860]; BIRC3 (BioGRID) [PMID 30948266]; BMI1 (IntAct) [PMID 34316702]; BMP4 (BioGRID) [PMID 27684187]; BRD3 (BioGRID) [PMID 31753913]; BRD4 (BioGRID) [PMID 31239290, 32416067]; C1orf35 (BioGRID) [PMID 24981860]; CAMKV (IntAct/BioGRID) [PMID 32707033]; CBX4 (BioGRID) [PMID 24981860]; CCAR2 (DIP) [PMID 18235501]; CCDC8 (BioGRID) [PMID 24711643]; CCNT1 (IntAct/BioGRID) [PMID 24981860]; CD2BP2 (BioGRID) [PMID 26344197, 28561026, 33961781, 35271311]; CDC5L (IntAct/BioGRID) [PMID 20467437]; CDK9 (BioGRID) [PMID 24981860]; CHD3 (DIP/BioGRID) [PMID 18235501, 28977666].
SART1 interacts with CHD4 (BioGRID) [PMID 28977666]; CHERP (IntAct/BioGRID) [PMID 22365833]; CHM (IntAct) [PMID 19615732]; CIT (BioGRID) [PMID 31586073]; CLUAP1 (BioGRID) [PMID 29615496]; CPSF6 (BioGRID) [PMID 24981860, 35271311]; CPSF7 (BioGRID) [PMID 24981860]; CRNKL1 (BioGRID) [PMID 26344197]; CSNK1D (BioGRID) [PMID 24981860]; CTTN (BioGRID) [PMID 24981860]; CUL3 (IntAct/BioGRID) [PMID 21145461]; CUL7 (BioGRID) [PMID 24711643]; CYLD (BioGRID) [PMID 27591049]; DCAF13 (BioGRID) [PMID 24981860]; DCPS (BioGRID) [PMID 29478914]; DDRGK1 (BioGRID) [PMID 32807901]; DDX21 (BioGRID) [PMID 35271311]; DDX23 (IntAct/BioGRID) [PMID 22939629, 26186194, 26344197, 28514442, 33961781, 34079125]; DDX39B (BioGRID) [PMID 35271311]; DDX41 (IntAct) [PMID 25920683]; DDX42 (BioGRID) [PMID 24981860]; DDX5 (BioGRID) [PMID 22939629]; DDX56 (BioGRID) [PMID 24981860]; DHX8 (BioGRID) [PMID 34079125]; DHX9 (BioGRID) [PMID 22939629].
SART1 interacts with DOT1L (BioGRID) [PMID 35850772]; E2F4 (BioGRID) [PMID 35253629]; EAF1 (BioGRID) [PMID 26186194]; EEF1A1 (BioGRID) [PMID 22939629]; EFTUD2 (BioGRID) [PMID 26344197, 28515276, 35271311]; EIF4A3 (BioGRID) [PMID 22939629]; EIF5A (BioGRID) [PMID 24981860]; ELOA (BioGRID) [PMID 33298525]; EPN1 (BioGRID) [PMID 35271311]; EZH1 (BioGRID) [PMID 33961781]; FAM76B (BioGRID) [PMID 24981860]; FANCD2 (BioGRID) [PMID 31180492]; FBXW7 (BioGRID) [PMID 33658012]; FIP1L1 (BioGRID) [PMID 24981860]; FOXM1 (IntAct/BioGRID) [PMID 25609649]; FTSJ3 (BioGRID) [PMID 33961781]; FUS (BioGRID) [PMID 35271311]; FYN (IntAct/BioGRID) [PMID 31980649]; FZR1 (BioGRID) [PMID 33306668]; GLDC (BioGRID) [PMID 34244482]; GLUD1 (BioGRID) [PMID 24981860]; GRWD1 (BioGRID) [PMID 29991511]; GSK3A (BioGRID) [PMID 27684187]; GUCY1A1 (IntAct/BioGRID) [PMID 30021884]; H2AC4 (BioGRID) [PMID 27248496].
SART1 interacts with H2AC8 (BioGRID) [PMID 27248496]; H2AX (BioGRID) [PMID 33961781]; H3C1 (BioGRID) [PMID 26527279]; H3C10 (BioGRID) [PMID 26527279]; H3C11 (BioGRID) [PMID 26527279]; H3C12 (BioGRID) [PMID 26527279]; H3C2 (BioGRID) [PMID 26527279]; H3C3 (BioGRID) [PMID 26527279]; H3C4 (BioGRID) [PMID 26527279]; H3C6 (BioGRID) [PMID 26527279]; H3C7 (BioGRID) [PMID 26527279]; H3C8 (BioGRID) [PMID 26527279]; H4C1 (BioGRID) [PMID 30804502]; H4C11 (BioGRID) [PMID 30804502]; H4C12 (BioGRID) [PMID 30804502]; H4C13 (BioGRID) [PMID 30804502]; H4C14 (BioGRID) [PMID 30804502]; H4C15 (BioGRID) [PMID 30804502]; H4C16 (BioGRID) [PMID 30804502]; H4C2 (BioGRID) [PMID 30804502]; H4C3 (BioGRID) [PMID 30804502]; H4C4 (BioGRID) [PMID 30804502]; H4C5 (BioGRID) [PMID 30804502]; H4C6 (BioGRID) [PMID 30804502]; H4C8 (BioGRID) [PMID 30804502].
SART1 interacts with H4C9 (BioGRID) [PMID 30804502]; HEXIM1 (IntAct/BioGRID) [PMID 24981860]; HNRNPC (BioGRID) [PMID 22939629]; HNRNPH1 (BioGRID) [PMID 26760575]; HNRNPR (BioGRID) [PMID 22939629]; HNRNPU (BioGRID) [PMID 22939629]; HSF2BP (IntAct/BioGRID) [PMID 32296183]; HSPA5 (BioGRID) [PMID 22939629]; HSPA9 (BioGRID) [PMID 35831314]; HSPH1 (BioGRID) [PMID 35831314]; IFI16 (BioGRID) [PMID 25693804, 31665637]; ILF3 (BioGRID) [PMID 22939629]; JUN (IntAct) [PMID 25609649]; KIF14 (BioGRID) [PMID 31586073]; KIF20A (BioGRID) [PMID 31586073]; KIFAP3 (IntAct/BioGRID) [PMID 26496610]; KMT2E (BioGRID) [PMID 26678539]; KMT5C (IntAct/BioGRID) [PMID 24981860]; KPNA2 (BioGRID) [PMID 35831314]; LIN28A (IntAct) [PMID 34816099]; LRPAP1 (BioGRID) [PMID 24981860]; LRPPRC (BioGRID) [PMID 35831314]; LSM3 (BioGRID) [PMID 33961781]; LSM4 (BioGRID) [PMID 33961781]; LSM5 (IntAct/BioGRID) [PMID 28514442].
SART1 interacts with LSM6 (BioGRID) [PMID 33961781]; LSM7 (BioGRID) [PMID 33961781]; LUC7L3 (BioGRID) [PMID 22939629]; MAPT (IntAct) [PMID 35063084]; MAU2 (BioGRID) [PMID 31010829]; MAX (IntAct) [PMID 20195357]; MECOM (BioGRID) [PMID 30462309]; MECP2 (BioGRID) [PMID 24981860]; MEPCE (BioGRID) [PMID 17643375, 24981860]; METTL17 (BioGRID) [PMID 24981860]; MFAP1 (IntAct/BioGRID) [PMID 22365833, 24981860]; MPG (BioGRID) [PMID 23537643]; MSH2 (BioGRID) [PMID 22939629]; MYC (BioGRID) [PMID 29467282, 30415952, 35013218, 36424410]; MYCN (BioGRID) [PMID 35013218]; MYH10 (BioGRID) [PMID 35831314]; NCAPD2 (BioGRID) [PMID 35831314]; NCAPG (BioGRID) [PMID 35831314]; NCBP1 (IntAct) [PMID 32960270]; NCBP2 (IntAct) [PMID 32960270]; NCBP3 (IntAct) [PMID 32960270]; NCL (BioGRID) [PMID 27049334]; NCSTN (BioGRID) [PMID 22939629]; NDC80 (IntAct/BioGRID) [PMID 24981860]; NFX1 (BioGRID) [PMID 31059266].
SART1 interacts with NLRP12 (IntAct) [PMID 32226298]; NME2 (BioGRID) [PMID 31980649]; NMNAT1 (BioGRID) [PMID 33961781]; NOC4L (DIP) [PMID 18235501]; NONO (BioGRID) [PMID 24981860]; NOP58 (BioGRID) [PMID 22939629]; NOTCH1 (IntAct/BioGRID) [PMID 23022380]; NSRP1 (BioGRID) [PMID 24981860]; NTRK1 (BioGRID) [PMID 25921289]; NUDT21 (BioGRID) [PMID 24981860]; NUFIP2 (BioGRID) [PMID 24981860]; NUPR1 (BioGRID) [PMID 32780723]; OBSL1 (BioGRID) [PMID 24711643]; PABPC1 (BioGRID) [PMID 22939629, 26344197]; PABPC4 (BioGRID) [PMID 26344197]; PAN2 (BioGRID) [PMID 23398456]; PARP1 (BioGRID) [PMID 35013556]; PATL1 (BioGRID) [PMID 22939629]; PCBP1 (BioGRID) [PMID 27684187]; PCLAF (BioGRID) [PMID 21628590]; PDS5A (BioGRID) [PMID 31010829]; PES1 (BioGRID) [PMID 25825154]; PHB1 (BioGRID) [PMID 27025967]; PHF23 (BioGRID) [PMID 35831314]; PINK1 (BioGRID) [PMID 31300519].
SART1 interacts with PLCH1 (BioGRID) [PMID 35831314]; PML (BioGRID) [PMID 34795231]; POP1 (BioGRID) [PMID 24981860]; PPIE (BioGRID) [PMID 27684187]; PPIL4 (BioGRID) [PMID 24981860]; PPP1R10 (BioGRID) [PMID 24981860]; PPP2R1A (BioGRID) [PMID 35831314]; PPP2R2C (BioGRID) [PMID 9856836]; PRC1 (BioGRID) [PMID 31586073]; PRKN (BioGRID) [PMID 24244333, 35256949]; PRMT1 (BioGRID) [PMID 34728620]; PRMT5 (BioGRID) [PMID 35831314]; PRP4K (IntAct/BioGRID) [PMID 23602568, 24981860, 35271311]; PRPF19 (BioGRID) [PMID 22939629, 26344197]; PRPF3 (IntAct/BioGRID) [PMID 11350945, 16723661, 22939629, 26344197, 28514442, 33961781]; PRPF31 (BioGRID) [PMID 22939629, 26344197]; PRPF4 (IntAct/BioGRID) [PMID 11350945, 19615732, 26344197, 26496610]; PRPF40A (BioGRID) [PMID 24981860, 26344197]; PRPF6 (IntAct/BioGRID) [PMID 16723661, 22939629, 26344197, 33961781]; PRPF8 (IntAct/BioGRID) [PMID 11350945, 22939629, 26344197, 28515276, 30021884, 35271311]; PSMC3 (BioGRID) [PMID 35831314]; PSMC6 (BioGRID) [PMID 35831314]; PSMD1 (BioGRID) [PMID 35831314]; PSMD12 (BioGRID) [PMID 35831314]; PSMD2 (BioGRID) [PMID 35831314].
SART1 interacts with PSMD3 (BioGRID) [PMID 35831314]; PSMD6 (BioGRID) [PMID 35831314]; PSPC1 (BioGRID) [PMID 24981860]; RAD18 (BioGRID) [PMID 31076518]; RAE1 (BioGRID) [PMID 19615732]; RBM17 (BioGRID) [PMID 35271311]; RBM25 (IntAct/BioGRID) [PMID 22365833, 24981860, 26344197]; RBM28 (BioGRID) [PMID 33961781]; RBM39 (BioGRID) [PMID 28302793, 35271311]; RBM42 (IntAct/BioGRID) [PMID 28514442, 33961781, 35271311]; RBM6 (BioGRID) [PMID 35271311]; RBM8A (BioGRID) [PMID 35271311]; RC3H1 (BioGRID) [PMID 30209976]; RCL1 (BioGRID) [PMID 24981860]; RNF113A (BioGRID) [PMID 35819319]; RNF2 (BioGRID) [PMID 24457600]; RNF4 (BioGRID) [PMID 21252943, 29180619]; RNPS1 (IntAct) [PMID 17353931]; RNU4ATAC (BioGRID) [PMID 11971955]; RNU6ATAC (BioGRID) [PMID 11971955]; RPL23A (BioGRID) [PMID 24981860]; RPL37A (BioGRID) [PMID 33961781]; RPL7A (BioGRID) [PMID 33961781]; RPS19 (BioGRID) [PMID 24981860]; RPSA (BioGRID) [PMID 24981860].
SART1 interacts with RRP1B (IntAct) [PMID 20926688]; S100A9 (BioGRID) [PMID 22939629]; SAP18 (BioGRID) [PMID 22939629]; SEC22B (BioGRID) [PMID 22939629]; SEPTIN2 (BioGRID) [PMID 22939629]; SF1 (IntAct) [PMID 26420826]; SF3A1 (BioGRID) [PMID 22939629, 26344197, 35271311]; SF3A2 (IntAct/BioGRID) [PMID 17332742, 22939629, 35271311]; SF3A3 (BioGRID) [PMID 22939629, 26344197]; SF3B1 (BioGRID) [PMID 22939629, 26344197, 35271311]; SF3B3 (BioGRID) [PMID 22939629, 26344197]; SF3B6 (BioGRID) [PMID 22939629]; SFPQ (BioGRID) [PMID 22939629, 24981860]; SIRT1 (IntAct/DIP/BioGRID) [PMID 18235501]; SIRT7 (BioGRID) [PMID 22586326]; SLX4 (IntAct) [PMID 19596235]; SMARCC2 (BioGRID) [PMID 22939629]; SMC2 (BioGRID) [PMID 35831314]; SMC4 (BioGRID) [PMID 35831314]; SNRNP200 (IntAct/BioGRID) [PMID 16723661, 26344197]; SNRNP40 (BioGRID) [PMID 26186194, 33961781, 35271311]; SNRNP70 (BioGRID) [PMID 29802200]; SNRPA (BioGRID) [PMID 35271311]; SNRPA1 (BioGRID) [PMID 22939629, 26344197]; SNRPB (BioGRID) [PMID 33961781, 35271311].
SART1 interacts with SNRPB2 (BioGRID) [PMID 35271311]; SNRPC (BioGRID) [PMID 35271311]; SNRPD1 (BioGRID) [PMID 22939629]; SNRPD2 (BioGRID) [PMID 22939629, 26344197, 35271311]; SNRPD3 (BioGRID) [PMID 22939629, 26344197]; SNRPE (IntAct/BioGRID) [PMID 28514442, 33961781]; SNRPF (BioGRID) [PMID 33961781, 35271311]; SNRPG (BioGRID) [PMID 28514442, 33961781]; SNRPGP15 (IntAct) [PMID 28514442]; SNRPN (BioGRID) [PMID 33961781]; SNU13 (BioGRID) [PMID 22939629, 26344197]; SNW1 (IntAct/BioGRID) [PMID 20467437, 22365833]; SP100 (IntAct/BioGRID) [PMID 24981860]; SPAG9 (BioGRID) [PMID 35831314]; SQSTM1 (BioGRID) [PMID 33545068]; SRPK1 (BioGRID) [PMID 22939629]; SRPK2 (IntAct/BioGRID) [PMID 26167880, 32707033]; SRRM2 (BioGRID) [PMID 22939629]; SRSF1 (BioGRID) [PMID 22939629]; SRSF11 (BioGRID) [PMID 22939629]; SRSF4 (IntAct/BioGRID) [PMID 22365833]; SRSF5 (BioGRID) [PMID 22939629]; SRSF7 (BioGRID) [PMID 22939629]; SSRP1 (BioGRID) [PMID 35271311]; STAU1 (BioGRID) [PMID 23125841, 36232890].
SART1 interacts with SUB1 (BioGRID) [PMID 26344197]; SUMO1 (IntAct) [PMID 17000644]; SUMO2 (BioGRID) [PMID 32786267]; SUMO3 (IntAct) [PMID 17000644]; SUPT5H (BioGRID) [PMID 35271311]; SURF6 (BioGRID) [PMID 33961781]; SUZ12 (BioGRID) [PMID 24457600]; SYNGAP1 (IntAct/BioGRID) [PMID 30021884]; TAF2 (BioGRID) [PMID 24981860]; TAF6 (BioGRID) [PMID 35831314]; TARDBP (BioGRID) [PMID 20020773]; TERF2IP (BioGRID) [PMID 34079125]; TFIP11 (BioGRID) [PMID 26344197]; THRAP3 (BioGRID) [PMID 22939629]; TIMM10 (BioGRID) [PMID 22939629]; TIMM9 (BioGRID) [PMID 22939629]; TIPARP (BioGRID) [PMID 35439318]; TOP1 (BioGRID) [PMID 24981860, 35271311]; TOX4 (BioGRID) [PMID 24981860]; TP53 (BioGRID) [PMID 23443559]; TPR (BioGRID) [PMID 22939629]; TRAPPC10 (BioGRID) [PMID 33961781]; TRAPPC14 (BioGRID) [PMID 33961781]; TRAPPC2 (BioGRID) [PMID 33961781]; TRAPPC2B (BioGRID) [PMID 33961781].
SART1 interacts with TRAPPC4 (BioGRID) [PMID 33961781]; TRAPPC9 (BioGRID) [PMID 33961781]; TRIM25 (BioGRID) [PMID 29117863]; TRIM28 (DIP) [PMID 18235501]; TRIM67 (BioGRID) [PMID 36215168]; TRMT112 (BioGRID) [PMID 22939629]; TXN (IntAct) [PMID 34237247]; TXNIP (BioGRID) [PMID 27437069]; U2AF1 (BioGRID) [PMID 22939629]; U2AF2 (BioGRID) [PMID 22939629, 35271311]; UBE2I (BioGRID) [PMID 15175327]; UBE2O (BioGRID) [PMID 36273042]; UBL5 (BIND/IntAct/BioGRID) [PMID 15620657, 21614000, 22365833, 23726919, 24872507, 25092792 and 1 more]; UFL1 (BioGRID) [PMID 32807901]; UPF3B (BioGRID) [PMID 22939629]; USP39 (IntAct/BioGRID) [PMID 19615732, 35627203]; WBP4 (IntAct/BioGRID) [PMID 16055720, 33961781]; WDR5 (BioGRID) [PMID 33022573]; WDR82 (BioGRID) [PMID 24981860]; WWP2 (BioGRID) [PMID 31048545]; XRCC6 (BioGRID) [PMID 30585729]; YY1 (BioGRID) [PMID 24981860]; ZBTB38 (BioGRID) [PMID 29490077]; ZC3H18 (BioGRID) [PMID 29298432]; ZCCHC10 (IntAct/BioGRID) [PMID 22365833].
SART1 interacts with ZCCHC7 (BioGRID) [PMID 33961781]; ZDHHC5 (IntAct) [PMID 31402609]; ZGPAT (BioGRID) [PMID 28878014]; ZNHIT2 (BioGRID) [PMID 28561026]; ZRANB1 (BioGRID) [PMID 35944360]; ZRSR2 (BioGRID) [PMID 26186194].
SART1 is in a complex with ACIN1 (CORUM) [PMID 12226669]; ALYREF (CORUM) [PMID 11991638, 12226669]; AQR (CORUM) [PMID 11991638, 12226669]; BCAS2 (CORUM) [PMID 12226669]; BUD13 (CORUM) [PMID 12226669]; BUD31 (CORUM) [PMID 12226669]; CACTIN (CORUM) [PMID 11991638, 12226669]; CD2BP2 (CORUM) [PMID 12226669]; CDC40 (CORUM) [PMID 11991638, 12226669]; CDC5L (CORUM) [PMID 11991638, 12226669]; CDK12 (CORUM) [PMID 12226669]; CFAP20 (CORUM) [PMID 12226669]; CIRBP (CORUM) [PMID 12226669]; CPSF6 (CORUM) [PMID 12226669]; CRNKL1 (CORUM) [PMID 11991638, 12226669]; CTNNBL1 (CORUM) [PMID 12226669]; CWC15 (CORUM) [PMID 11991638, 12226669]; CWC22 (CORUM) [PMID 11991638, 12226669]; CWC27 (CORUM) [PMID 11991638]; DDX17 (CORUM) [PMID 12226669]; DDX23 (IntAct/CORUM) [PMID 11991638, 12226669, 14681455, 26912367, 30765414, 30975767]; DDX39B (CORUM) [PMID 12226669]; DDX3X (CORUM) [PMID 12226669]; DDX41 (CORUM) [PMID 11991638, 12226669]; DDX46 (CORUM) [PMID 12226669].
SART1 is in a complex with DDX5 (CORUM) [PMID 11991638, 12226669]; DHX15 (CORUM) [PMID 12226669]; DHX16 (CORUM) [PMID 12226669]; DHX35 (CORUM) [PMID 11991638]; DHX38 (CORUM) [PMID 11991638, 12226669]; DHX8 (CORUM) [PMID 11991638, 12226669]; DHX9 (CORUM) [PMID 12226669]; DNAJC8 (CORUM) [PMID 12226669]; EFTUD2 (IntAct/CORUM) [PMID 11991638, 12226669, 14681455, 26912367, 30765414, 30975767]; EIF4A3 (CORUM) [PMID 11991638, 12226669]; ESS2 (CORUM) [PMID 11991638, 12226669]; FRG1 (CORUM) [PMID 11991638]; GPATCH1 (CORUM) [PMID 11991638]; HNRNPA1 (CORUM) [PMID 11991638]; HNRNPA2B1 (CORUM) [PMID 11991638]; HNRNPA3 (CORUM) [PMID 11991638]; HNRNPC (CORUM) [PMID 11991638]; HNRNPF (CORUM) [PMID 11991638]; HNRNPH1 (CORUM) [PMID 11991638]; HNRNPK (CORUM) [PMID 11991638]; HNRNPM (CORUM) [PMID 11991638]; HNRNPR (CORUM) [PMID 11991638]; HNRNPU (CORUM) [PMID 11991638]; HTATSF1 (CORUM) [PMID 12226669]; IGF2BP3 (CORUM) [PMID 12226669].
SART1 is in a complex with IK (CORUM) [PMID 12226669]; ISY1 (CORUM) [PMID 11991638, 12226669]; LSM2 (IntAct/CORUM) [PMID 11991638, 12226669, 14681455, 26912367, 30765414, 30975767]; LSM3 (IntAct/CORUM) [PMID 11991638, 12226669, 14681455, 26912367, 30765414, 30975767]; LSM4 (IntAct/CORUM) [PMID 12226669, 14681455, 26912367, 30765414, 30975767]; LSM5 (IntAct) [PMID 14681455, 26912367, 30765414, 30975767]; LSM6 (IntAct/CORUM) [PMID 12226669, 14681455, 26912367, 30765414, 30975767]; LSM7 (IntAct/CORUM) [PMID 12226669, 14681455, 26912367, 30765414, 30975767]; LSM8 (IntAct) [PMID 14681455, 26912367, 30765414, 30975767]; LUC7L3 (CORUM) [PMID 12226669]; MAGOH (CORUM) [PMID 11991638, 12226669]; MFAP1 (CORUM) [PMID 12226669]; MOV10 (CORUM) [PMID 12226669]; MTREX (CORUM) [PMID 11991638, 12226669]; NCBP1 (CORUM) [PMID 12226669]; NCBP2 (CORUM) [PMID 12226669]; NUDT21 (CORUM) [PMID 12226669]; PABPC1 (CORUM) [PMID 11991638, 12226669]; PAXBP1 (CORUM) [PMID 12226669]; PLRG1 (CORUM) [PMID 11991638, 12226669]; PNN (CORUM) [PMID 11991638]; PPIE (CORUM) [PMID 11991638, 12226669]; PPIH (CORUM) [PMID 12226669]; PPIL1 (CORUM) [PMID 11991638, 12226669]; PPIL2 (CORUM) [PMID 12226669].
SART1 is in a complex with PPIL3 (CORUM) [PMID 11991638, 12226669]; PPM1G (CORUM) [PMID 12226669]; PPWD1 (CORUM) [PMID 11991638, 12226669]; PRP4K (CORUM) [PMID 11991638, 12226669]; PRPF18 (CORUM) [PMID 12226669]; PRPF19 (CORUM) [PMID 11991638, 12226669]; PRPF3 (CORUM) [PMID 12226669]; PRPF31 (IntAct/CORUM) [PMID 12226669, 14681455, 26912367, 30765414, 30975767]; PRPF4 (IntAct/CORUM) [PMID 12226669, 14681455, 26912367, 30765414, 30975767]; PRPF40A (CORUM) [PMID 12226669]; PRPF6 (IntAct/CORUM) [PMID 11991638, 12226669, 14681455, 26912367, 30765414, 30975767]; PRPF8 (IntAct/CORUM) [PMID 11991638, 12226669, 14681455, 26912367, 30765414, 30975767]; PUF60 (CORUM) [PMID 12226669]; RALY (CORUM) [PMID 11991638]; RBM15 (CORUM) [PMID 12226669]; RBM17 (CORUM) [PMID 12226669]; RBM22 (CORUM) [PMID 11991638, 12226669]; RBM25 (CORUM) [PMID 12226669]; RBM39 (CORUM) [PMID 12226669]; RBM42 (IntAct) [PMID 14681455, 26912367, 30765414, 30975767]; RBM8A (CORUM) [PMID 11991638, 12226669]; RBMX (CORUM) [PMID 11991638]; RNPS1 (CORUM) [PMID 12226669]; SF1 (CORUM) [PMID 12226669]; SF3A1 (CORUM) [PMID 11991638, 12226669].
SART1 is in a complex with SF3A2 (CORUM) [PMID 11991638, 12226669]; SF3A3 (CORUM) [PMID 11991638, 12226669]; SF3B1 (CORUM) [PMID 11991638, 12226669]; SF3B2 (CORUM) [PMID 11991638, 12226669]; SF3B3 (CORUM) [PMID 11991638, 12226669]; SF3B4 (CORUM) [PMID 12226669]; SF3B6 (CORUM) [PMID 12226669]; SLU7 (CORUM) [PMID 11991638, 12226669]; SMNDC1 (CORUM) [PMID 12226669]; SMU1 (CORUM) [PMID 12226669]; SNRNP200 (IntAct/CORUM) [PMID 11991638, 12226669, 14681455, 26912367, 30765414, 30975767]; SNRNP27 (IntAct/CORUM) [PMID 12226669, 14681455, 26912367, 30765414, 30975767]; SNRNP40 (IntAct/CORUM) [PMID 11991638, 12226669, 14681455, 26912367, 30765414, 30975767]; SNRNP70 (CORUM) [PMID 12226669]; SNRPA (IntAct/CORUM) [PMID 12226669, 14681455, 26912367, 30765414, 30975767]; SNRPA1 (CORUM) [PMID 11991638, 12226669]; SNRPB (IntAct/CORUM) [PMID 11991638, 12226669, 14681455, 26912367, 30765414, 30975767]; SNRPB2 (CORUM) [PMID 11991638, 12226669]; SNRPC (CORUM) [PMID 12226669]; SNRPD1 (IntAct/CORUM) [PMID 11991638, 12226669, 14681455, 26912367, 30765414, 30975767]; SNRPD2 (IntAct/CORUM) [PMID 11991638, 12226669, 14681455, 26912367, 30765414, 30975767]; SNRPD3 (IntAct/CORUM) [PMID 11991638, 12226669, 14681455, 26912367, 30765414, 30975767]; SNRPE (IntAct/CORUM) [PMID 11991638, 12226669, 14681455, 26912367, 30765414, 30975767]; SNRPF (IntAct/CORUM) [PMID 11991638, 12226669, 14681455, 26912367, 30765414, 30975767]; SNRPG (IntAct/CORUM) [PMID 11991638, 12226669, 14681455, 26912367, 30765414, 30975767].
SART1 is in a complex with SNU13 (IntAct/CORUM) [PMID 12226669, 14681455, 26912367, 30765414, 30975767]; SNW1 (CORUM) [PMID 11991638, 12226669]; SPEN (CORUM) [PMID 12226669]; SRRM1 (CORUM) [PMID 11991638, 12226669]; SRRM2 (CORUM) [PMID 11991638, 12226669]; SRRT (CORUM) [PMID 12226669]; SRSF1 (CORUM) [PMID 11991638, 12226669]; SRSF11 (CORUM) [PMID 12226669]; SRSF2 (CORUM) [PMID 12226669]; SRSF3 (CORUM) [PMID 12226669]; SRSF4 (CORUM) [PMID 12226669]; SRSF5 (CORUM) [PMID 12226669]; SRSF6 (CORUM) [PMID 12226669]; SRSF7 (CORUM) [PMID 12226669]; SRSF9 (CORUM) [PMID 12226669]; SYF2 (CORUM) [PMID 11991638, 12226669]; SYNCRIP (CORUM) [PMID 11991638]; TCERG1 (CORUM) [PMID 12226669]; TFIP11 (CORUM) [PMID 11991638, 12226669]; THOC1 (CORUM) [PMID 12226669]; THOC2 (CORUM) [PMID 12226669]; THOC3 (CORUM) [PMID 12226669]; THOC5 (CORUM) [PMID 12226669]; THOC6 (CORUM) [PMID 12226669]; THOC7 (CORUM) [PMID 12226669].
SART1 is in a complex with TRA2B (CORUM) [PMID 12226669]; TRIR (CORUM) [PMID 12226669]; TXNL4A (IntAct/CORUM) [PMID 12226669, 14681455, 26912367, 30765414, 30975767]; U2AF1 (CORUM) [PMID 11991638, 12226669]; U2AF2 (CORUM) [PMID 12226669]; U2SURP (CORUM) [PMID 12226669]; USP39 (IntAct/CORUM) [PMID 12226669, 14681455, 26912367, 30765414, 30975767]; VIRMA (CORUM) [PMID 12226669]; WBP11 (CORUM) [PMID 12226669]; WDR83 (CORUM) [PMID 11991638]; WTAP (CORUM) [PMID 12226669]; XAB2 (CORUM) [PMID 11991638, 12226669]; ZCCHC8 (CORUM) [PMID 11991638]; ZNF207 (CORUM) [PMID 12226669].